Organism: Homo sapiens
Source: miEAA, miRPathDB GO Biological process mature

microRNAs (9):
hsa-miR-1-3p hsa-miR-126-3p hsa-miR-135a-5p hsa-miR-149-5p hsa-miR-29a-3p hsa-miR-29b-3p hsa-miR-29c-3p hsa-miR-574-3p hsa-miR-663a

microRNA set: substrate adhesion-dependent cell spreading
